# side of membrane

Organism: Sus scrofa
Source: Gene Ontology annotations
Aspect: cellular component
Further genes annotated only to more specific terms: 482
Evidence codes: IEA electronic annotation

A cellular component consisting of one leaflet of a membrane bilayer and any protein embedded or anchored in it or attached to its surface.

Genes annotated directly (1):
- PTPRC (protein tyrosine phosphatase receptor type C): located in, IEA

Identifier: GO:0098552
Parent terms: is a cellular anatomical structure; part of membrane
Child terms with annotated genes: external side of plasma membrane (283); cytoplasmic side of membrane (188); lumenal side of membrane (19)
